# mmu-miR-291b-5p

Organism: Mus musculus
Source: Enrichr library miRTarBase 2017
Set type: experimentally supported targets of a microRNA
Resource: http://mirtarbase.mbc.nctu.edu.tw/

Genes (19):
- Asxl2 (ASXL transcriptional regulator 2)
- Bach2 (BTB and CNC homology, basic leucine zipper transcription factor 2)
- Cd300a (CD300A molecule)
- Cdc37l1 (cell division cycle 37-like 1)
- Cdc42se2 (CDC42 small effector 2)
- Fndc1 (fibronectin type III domain containing 1)
- Grap (GRB2-related adaptor protein)
- Hipk3 (homeodomain interacting protein kinase 3)
- HLA-A
- Mcc (mutated in colorectal cancers)
- METTL2A
- Msi2 (musashi RNA-binding protein 2)
- Nol10 (nucleolar protein 10)
- Ogdh (oxoglutarate (alpha-ketoglutarate) dehydrogenase (lipoamide))
- Ptprg (protein tyrosine phosphatase receptor type G)
- Rab27a (RAB27A, member RAS oncogene family)
- Tlcd5 (TLC domain containing 5)
- Ttc14 (tetratricopeptide repeat domain 14)
- ZNF3
